renal connecting tubule
Mus musculus, Alliance of Genome Resources curated wild-type expression

Identifier: EMAPA:28011
Parent terms: part of cortical renal tubule
Child terms with annotated genes: renal connecting tubule of capillary loop nephron (13); renal connecting tubule of maturing nephron (8); renal connecting tubule of mature nephron (1)
Aspect: anatomical structure

Genes expressed here (98):
- Abr (active BCR-related gene): (TS28, RNA in situ)
- Actc1 (actin, alpha, cardiac muscle 1): (TS28, RNA in situ)
- Adamts16 (ADAM metallopeptidase with thrombospondin type 1 motif 16): (TS26, RNA in situ)
- Aktip (AKT interacting protein): (TS26, RNA in situ)
- Aldh9a1 (aldehyde dehydrogenase 9, subfamily A1): (TS28, RNA in situ)
- Aldoa (aldolase A, fructose-bisphosphate): (TS26, RNA in situ)
- Anpep (alanyl aminopeptidase, membrane): (TS26, RNA in situ)
- Anxa11 (annexin A11): (TS28, RNA in situ)
- Anxa13 (annexin A13): (TS26, RNA in situ)
- Ap1m2 (adaptor protein complex AP-1, mu 2 subunit): (TS26, RNA in situ); (TS28, RNA in situ)
- Aqp2 (aquaporin 2): (TS27, immunohistochemistry) PMID:39137214; (TS26, immunohistochemistry) PMID:39137214; 3 more
- Aqp3 (aquaporin 3): (TS28, RNA in situ)
- Arhgap24 (Rho GTPase activating protein 24): (TS26, RNA in situ); (TS28, RNA in situ)
- Atp1b1 (ATPase, Na+/K+ transporting, beta 1 polypeptide): (TS26, RNA in situ)
- Atp6v1b1 (ATPase, H+ transporting, lysosomal V1 subunit B1): (TS28, RNA in situ)
- Bmp7 (bone morphogenetic protein 7): (TS28, knock-in reporter) PMID:17943079
- Ca15 (carbonic anhydrase 15): (TS28, RNA in situ); (TS26, RNA in situ)
- Calb1 (calbindin 1): (TS23, immunohistochemistry) PMID:18618131; (TS28, immunohistochemistry) PMID:18618131; 1 more
- Calm2 (calmodulin 2): (TS28, RNA in situ)
- Ccdc86 (coiled-coil domain containing 86): (TS23, RNA in situ)
- Ccnd1 (cyclin D1): (TS28, RNA in situ)
- Cdh1 (cadherin 1): (TS28, immunohistochemistry) PMID:3902535
- Clcn5 (chloride channel, voltage-sensitive 5): (TS26, RNA in situ)
- Clcnka (chloride channel, voltage-sensitive Ka): (TS28, RNA in situ); (TS26, RNA in situ)
- Clcnkb (chloride channel, voltage-sensitive Kb): (TS28, RNA in situ); (TS26, RNA in situ)
- Cldn8 (claudin 8): (TS26, RNA in situ); (TS23, RNA in situ)
- Clu (clusterin): (TS28, RNA in situ); (TS26, RNA in situ)
- Coxfa4 (cytochrome c oxidase associated subunit FA4): (TS28, RNA in situ)
- Ctnnd1 (catenin delta 1): (TS26, RNA in situ)
- Dab2 (disabled 2, mitogen-responsive phosphoprotein): (TS26, RNA in situ)
- Efnb2 (ephrin B2): (TS28, knock-in reporter) PMID:11729236; (TS26, knock-in reporter) PMID:11729236
- Elavl1 (ELAV like RNA binding protein 1): (TS23, RNA in situ)
- Emx2 (empty spiracles homeobox 2): (TS23, RNA in situ)
- Enpp2 (ectonucleotide pyrophosphatase/phosphodiesterase 2): (TS26, RNA in situ)
- Epha7 (Eph receptor A7): (TS26, RNA in situ)
- Eps8 (EGFR pathway substrate 8): (TS26, RNA in situ)
- Eps8l2 (EPS8-like 2): (TS26, RNA in situ)
- Extl3 (exostosin-like glycosyltransferase 3): (TS26, RNA in situ)
- Fabp3 (fatty acid binding protein 3, muscle and heart): (TS26, RNA in situ)
- Fhl1 (four and a half LIM domains 1): (TS23, RNA in situ) PMID:18346943
- Fhod1 (formin homology 2 domain containing 1): (TS28, RNA in situ)
- Foxi1 (forkhead box I1): (TS26, RNA in situ); (TS23, RNA in situ)
- Frk (fyn-related kinase): (TS28, RNA in situ)
- Fxyd2 (FXYD domain-containing ion transport regulator 2): (TS26, RNA in situ); (TS28, RNA in situ)
- Gata2 (GATA binding protein 2): (TS28, RNA in situ)
- Gcsh (glycine cleavage system protein H (aminomethyl carrier)): (TS26, RNA in situ)
- Got2 (glutamatic-oxaloacetic transaminase 2, mitochondrial): (TS26, RNA in situ)
- Gpr176 (G protein-coupled receptor 176): (TS23, RNA in situ)
- Hnf1b (HNF1 homeobox B): (TS23, RNA in situ)
- Hnf4a (hepatic nuclear factor 4, alpha): (TS28, RNA in situ)
- Hoxa10 (homeobox A10): (TS23, RNA in situ); (TS23, RNA in situ) PMID:21491542
- Id3 (inhibitor of DNA binding 3): (TS23, RNA in situ)
- Kank1 (KN motif and ankyrin repeat domains 1): (TS28, RNA in situ); (TS26, RNA in situ)
- Kcnj1 (potassium inwardly-rectifying channel, subfamily J, member 1): (TS28, RNA in situ)
- Kcnj16 (potassium inwardly-rectifying channel, subfamily J, member 16): (TS26, RNA in situ)
- Lhx1 (LIM homeobox protein 1): (TS23, RNA in situ)
- Lig1 (ligase I, DNA, ATP-dependent): (TS28, RNA in situ)
- Lrp2 (low density lipoprotein receptor-related protein 2): (TS28, RNA in situ)
- Ltbp1 (latent transforming growth factor beta binding protein 1): (TS23, RNA in situ)
- Ly6a (lymphocyte antigen 6 family member A): (TS26, RNA in situ)
- Mecom (MDS1 and EVI1 complex locus): (TS26, RNA in situ)
- Mt1 (metallothionein 1): (TS26, RNA in situ); (TS28, RNA in situ)
- Myc (Myc proto-oncogene, bHLH transcription factor): (TS23, RNA in situ)
- Myo15b (myosin XVB): (TS23, RNA in situ)
- Osr2 (odd-skipped related 2): (TS27, RNA in situ)
- Pax8 (paired box 8): (TS23, RNA in situ)
- Pcdh9 (protocadherin 9): (TS28, immunohistochemistry) PMID:40650197
- Pdha1 (pyruvate dehydrogenase E1 alpha 1): (TS26, RNA in situ)
- Pgrmc1 (progesterone receptor membrane component 1): (TS28, RNA in situ)
- Plekha1 (pleckstrin homology domain containing A1): (TS26, RNA in situ); (TS28, RNA in situ)
- Pou3f3 (POU domain, class 3, transcription factor 3): (TS23, RNA in situ)
- Prdx1 (peroxiredoxin 1): (TS26, RNA in situ)
- Rbm47 (RNA binding motif protein 47): (TS26, RNA in situ)
- Rhbg (Rh family B glycoprotein): (TS26, RNA in situ); (TS28, RNA in situ)
- S100g (S100 calcium binding protein G): (TS27, RNA in situ); (TS23, RNA in situ); 2 more
- Scnn1b (sodium channel, nonvoltage-gated 1 beta): (TS28, RNA in situ); (TS26, RNA in situ)
- Scnn1g (sodium channel, nonvoltage-gated 1 gamma): (TS26, RNA in situ); (TS28, RNA in situ)
- Slc16a12 (solute carrier family 16 (monocarboxylic acid transporters), member 12): (TS26, RNA in situ)
- Slc25a3 (solute carrier family 25 (mitochondrial carrier, phosphate carrier), member 3): (TS26, RNA in situ)
- Slc25a5 (solute carrier family 25 (mitochondrial carrier, adenine nucleotide translocator), member 5): (TS26, RNA in situ)
- Slc26a4 (solute carrier family 26, member 4): (TS28, RNA in situ)
- Slc2a9 (solute carrier family 2 (facilitated glucose transporter), member 9): (TS26, RNA in situ); (TS28, RNA in situ)
- Slc8a1 (solute carrier family 8 (sodium/calcium exchanger), member 1): (TS26, RNA in situ)
- Sostdc1 (sclerostin domain containing 1): (TS26, RNA in situ); (TS28, knock-in reporter) PMID:17943079
- Steap2 (six transmembrane epithelial antigen of prostate 2): (TS26, RNA in situ)
- Tes (testin LIM domain protein): (TS23, RNA in situ)
- Tfap2b (transcription factor AP-2 beta): (TS23, RNA in situ)
- Tnnc1 (troponin C, cardiac/slow skeletal): (TS28, RNA in situ); (TS26, RNA in situ)
- Traf7 (TNF receptor-associated factor 7): (TS28, immunohistochemistry) PMID:40650197
- Ugt1a2 (UDP glucuronosyltransferase 1 family, polypeptide A2): (TS26, RNA in situ)
- Ugt1a6b (UDP glucuronosyltransferase 1 family, polypeptide A6B): (TS26, RNA in situ)
- Uri1 (URI1, prefoldin-like chaperone): (TS23, immunohistochemistry) PMID:9878255
- Vdr (vitamin D (1,25-dihydroxyvitamin D3) receptor): (TS28, RNA in situ)
- Wfdc2 (WAP four-disulfide core domain 2): (TS23, RNA in situ)
- Wnk1 (WNK lysine deficient protein kinase 1): (TS28, RNA in situ)
- Wnk4 (WNK lysine deficient protein kinase 4): (TS26, RNA in situ)
- Zbtb7a (zinc finger and BTB domain containing 7a): (TS27, RNA in situ)
- Zfp7 (zinc finger protein 7): (TS26, RNA in situ)
